# Cuneate nucleus

Organism: Mus musculus
Source: Enrichr library Allen Brain Atlas
Set type: genes expressed above or below the brain average in a brain structure
Resource: http://www.brain-map.org/

Up-regulated or higher (301):
2510039O18Rik, A2m, Abca9, Acbd3, Acot4, Acrbp, Adam32, Adam7, Agr2, Prg3, Aifm2, Alms1, Als2cl, Angptl6, Ankrd27, Ankrd60, Ankrd61, Dao, Apoa5, Ar, Arhgap29, Arhgap5, Arhgef10, Arhgef37, Art5, Asb12,
Asb2, Atg14, Bcan, Bhmt2, Bicdl1, Bivm, Bmp10, Bpifa3, Brca1, Btnl9, C12ORF56, C12ORF73, C16ORF58, C16ORF62, C16ORF86, C1ORF146, C2cd4a, C6ORF118, Ca5a, Cabp4, Cacna2d4, Calu, Caprin2, Ccdc42, Ccdc61,
Ccdc82, Ccl17, Ccr2, Cd300lf, Cdcp1, Cdh15, Chrna1, Chrnb1, Cimip2b, Clec1a, Cln8, Cngb3, Commd8, Crispld2, Cst7, DEFB116, Dll4, Dmxl1, Dnajc9, Dnmt3b, Dsg3, Dynlt2b, Dytn, Ehd4, Eif3f,
Emg1, F11, Fam107b, Fam163a, Fgfr4, Foxo4, Fuz, Fyttd1, Fzd6, Gabrr2, Gadd45gip1, Galnt12, Galr1, Gdf10, Gdpd3, Gemin5, Gfus, Ggn, Ghr, Ghrh, Ghsr, Gjb3, Glipr2, Gpbp1l1, Gpr180,
Gpr75, Gpx5, Gsdmd, H3c8, Haus6, Hectd3, Helt, Hmmr, Hmx1, Hoxa2, Hoxa5, Hoxb2, Hoxb5, Hoxc4, Hoxc5, Hoxc6, Ift74, Igfbp3, Il12rb1, Il21, Il4ra, Ing1, Ints11, Ipo8, Itgax,
Itpkb, Itpr2, Jak3, Kat5, Kcna10, Kcna7, Kcnj1, Kcnj13, Kdm5d, Klf1, Klkb1, Lama1, Nrl, Leprot, Lhfpl3, Lhx1, Lig1, LOC100507656, Lrit2, Lrrc34, Lrrc3c, Lrrc52, Lsp1, Ly6g6c, Lyz1,
Mafk, Mavs, Mbd3l1, Mecp2, Mfap5, Mfsd1, Mfsd2b, Mier3, Mis18bp1, Mospd3, Mrpl10, Mrpl22, Msgn1, Mvd, Mybpc3, Mylk, Myom1, Nfatc2ip, Nfkb2, Nmral1, Nod1, Nus1, Nxt2, Nynrin, Oat,
Odf1, Olig3, Olr1, Or4k1, Or51e1, Or51s1, Osbpl1a, Otx2, P2rx2, Pabpc4l, Pax7, Pcsk4, Pdcl2, Pgpep1l, Phf6, Phkg1, Phox2a, Pigb, Pigx, Pikfyve, Pkd1l3, Pkd2l2, Pkp1, Plac8, Plekhg2,
Plekhn1, Plin2, Plxdc1, Pms1, Poglut1, Poldip3, Ppp2r3c, Prkar2a, Prox2, Prps1l1, Prss42, Psmf1, Ptch1, R3hdml, Rgs10, Rnf168, Rpusd4, S100a6, S1pr3, SAA2-SAA4, Samhd1, Scgn, Sdr16c5, Sec16b, Sec31b,
Sh2d4a, Sigirr, Sipa1l2, Slc13a2, Slc1a6, Slc23a3, Slc25a40, Slc28a3, Slc34a2, Sat2, Slc39a11, Slc39a6, Slc4a8, Slc6a13, Slc6a16, SLCO1B3, Spag4, Spdya, Spint4, Srprb, St8sia4, Stk17b, Stk36, Sumo3, Svopl,
T, Taar9, Taf5, Tas2r138, Tas2r146-ps1, Tbc1d4, Tcirg1, Tie1, Tigd4, Timp4, Tlr2, Tlr5, Tmco5a, Tmem190, Tmem192, Tmem225, Tmem245, Tmem247, Tmem39a, Tmem43, Tmem61, Tmem80, Tnc, Tnfsf14, Tnnt2,
Trim72, Trpv6, Tsc1, Tshb, Tspo, Ttc27, Ttc34, Tyms, Tyw2, Tyw3, Ube2r2, Ubqln2, Urb2, Vrtn, Vwf, Wdr70, Wfdc8, Wif1, Wnt16, Xpnpep2, Xrn1, Ywhaz, Zbtb7c, Zic3, Zscan5b

Down-regulated or lower (300):
Abhd16a Accs Acp2 Agpat5 Ahsa1 Alas1 Aldh18a1 Alg3 Amacr Anapc4 Angel2 Anpep Anxa13 Apip Arcn1 Arf6 Arhgap24 Arr3 Arsk Atad1 Atg13 Atp11b Atp1b1 Rad54l Aup1
B3galnt1 Bcl2l14 Bcl2l2 Brox Bspry C11ORF24 C12ORF10 C1ORF54 Ca4 Capg Cbx2 Ccdc77 Ccn4 Ccnb1 Ccng1 Cd5 Cd86 Cdc42ep2 Cenpm Chac2 Chchd5 Cinp Cnot10 Cnot6l Cog2
Cog8 Col22a1 Comt Coro1a Cox7a2 Cripto Cul2 Cwf19l1 Cybrd1 CYP3A5 Dcaf12 Dcxr Derl1 Dhx30 Dmbt1 Dnajc4 Dpagt1 Dync1li1 Ebp Ect2 Eef1g Efcab5 Eif2s1 Eif3b Eif3m
Eif4enif1 Enox1 Enpp3 Epm2aip1 Esco1 Esm1 Exosc10 Exosc7 F13b F2rl1 FAHD2B Fam20b Fam98c Fance Fanci Farp2 Fbp2 Fbxo45 Fbxw4 Fermt1 Fis1 Flcn Fmo1 Fmo2 Foxh1
Gamt Gast Gin1 Gna14 Gnpat Gps1 Grhl1 Gtf2f2 Gtf3c5 Hacl2 Hbs1l Heatr6 Hook2 Hsd17b4 Hsd3b2 Hyal1 Ifit1bl2 Ift38 Igf2bp1 Il1r2 Isca1 Kansl1 Katnal1 Kcnk10 KIAA1598
Klhdc4 Kmt5c Kras Lect2 Llgl2 Lmbr1 Lrrc40 Lyrm2 Lzic Matn4 Mdfi Med27 Med6 Med7 Mepce Mettl22 Mettl8 Mical2 Miox Mnd1 Mgat1 Mogat2 Mpg Mrpl30 Mrpl36
Mrps16 Mtif2 Mtmr10 Mypn Nans Nck2 Nckap1l Ndufb11 Nectin2 Nedd4l Nedd8 Nipal2 Nme7 Nono Nop16 Npepps Nsun4 Nudc Nudt1 Nxnl1 Nxt1 Orc5 Padi6 Pafah1b2 Pah
Pan3 Pank1 Pank3 Papolg Pdzd4 Pecr Pglyrp1 Phf14 Phf23 Picalm Pigyl Pkm Plod2 Plscr1 Plscr3 Poc1a Poglut2 Prdm9 Prr12 Prr9 Psmb8 Psmd3 Pum1 Qpct Rab17
Rab24 Rab27a Rabl2 Rars2 Rcc1 Reep3 Rexo2 Rfc4 Rfesd Riok2 Rmnd1 Rnasek Rnf141 Rnf180 Rnf2 Rnf8 Rnpc3 Rnpepl1 Rpap2 Rpe Rps15 Rps21 Rrp7a Rsu1 Sar1a
Sav1 Sds Scly Sdhaf4 Sdhc Sec63 Selenok Senp6 SERPINA1 Serpinc1 Sfswap Sgce Shmt1 Slc15a2 Slc38a10 Smc5 Smpd4 Snrnp25 Snrnp70 Snx11 Spcs1 Spp2 Srpx2 Ssr3 Ssx2ip
Stat6 Stim1 Tapbpl Tars1 Tbc1d13 Tdrd3 Tex13a Tex28 Tgfbr1 Tipin Tlcd4 Tlr6 Tm9sf1 Tmbim6 Tmcc3 Trafd1 Trappc9 Trib2 Trp53rkb Tspan10 Tspyl1 Ttc8 Tubg2 Ube2a Ube2h
Ucp2 Ufsp1 UGT1A3 Uhrf1 Utp4 Vma22 Vps37c Vps52 Vti1b Wdr5 Xpo1 Yipf4 Yipf5 Yju2 Zfand6 Zfp410 Zfp42 Zfpl1 Zkscan14 Zmynd11 ZNF644 ZNF648 ZNF7 Zscan20 Zswim1
